Organism: Rattus norvegicus
Source: miEAA, KEGG mature

microRNAs (1):
- rno-miR-378a-3p

microRNA set: Fructose and mannose metabolism
